Organism: Mus musculus
Source: miEAA, GO Annotations indirect mature

microRNAs (142):
mmu-miR-703 mmu-miR-155-5p mmu-miR-124-3p mmu-miR-5101 mmu-miR-221-3p mmu-miR-466i-3p mmu-miR-3085-3p mmu-miR-9-5p mmu-miR-376c-3p mmu-miR-1198-5p mmu-miR-322-5p mmu-miR-466f-3p mmu-miR-1898 mmu-miR-804 mmu-miR-3065-5p mmu-miR-125b-5p mmu-miR-674-5p mmu-miR-1903 mmu-miR-1a-3p mmu-miR-291b-5p mmu-miR-5125 mmu-miR-675-3p mmu-miR-26a-5p mmu-miR-185-5p mmu-miR-3076-5p
mmu-miR-882 mmu-miR-129-5p mmu-miR-195a-5p mmu-miR-1195 mmu-miR-467f mmu-miR-16-5p mmu-miR-34a-5p mmu-miR-15b-5p mmu-miR-10b-5p mmu-miR-150-5p mmu-let-7b-5p mmu-miR-669a-3-3p mmu-miR-3473d mmu-miR-3069-5p mmu-miR-1199-5p mmu-miR-126a-5p mmu-miR-17-5p mmu-miR-466i-5p mmu-miR-3102-5p mmu-miR-380-5p mmu-miR-1191a mmu-miR-742-3p mmu-miR-34b-5p mmu-miR-466k mmu-miR-466h-3p
mmu-miR-324-3p mmu-miR-449b mmu-miR-704 mmu-miR-669o-3p mmu-miR-466m-3p mmu-miR-3095-5p mmu-miR-3471 mmu-miR-709 mmu-miR-669a-3p mmu-miR-665-3p mmu-miR-1928 mmu-miR-30e-5p mmu-miR-3082-3p mmu-miR-329-3p mmu-miR-466p-3p mmu-miR-339-5p mmu-miR-466q mmu-miR-7001-3p mmu-miR-223-3p mmu-miR-466c-3p mmu-miR-669b-5p mmu-miR-323-5p mmu-miR-342-3p mmu-miR-466a-5p mmu-miR-466p-5p
mmu-miR-449c-5p mmu-miR-466d-5p mmu-miR-3110-5p mmu-miR-3089-5p mmu-miR-300-3p mmu-miR-297a-5p mmu-miR-298-5p mmu-miR-149-5p mmu-miR-181a-5p mmu-miR-495-3p mmu-miR-24-3p mmu-miR-145a-5p mmu-miR-301b-3p mmu-miR-466l-5p mmu-miR-449a-5p mmu-miR-222-3p mmu-miR-19b-3p mmu-miR-466b-3p mmu-miR-466o-3p mmu-miR-1896 mmu-miR-143-3p mmu-miR-133a-3p mmu-miR-1187 mmu-miR-340-5p mmu-miR-31-5p
mmu-miR-546 mmu-miR-377-3p mmu-miR-1b-5p mmu-miR-3964 mmu-miR-669c-3p mmu-miR-484 mmu-miR-683 mmu-miR-876-5p mmu-miR-335-5p mmu-miR-290a-5p mmu-miR-3064-5p mmu-miR-10a-5p mmu-miR-425-5p mmu-miR-137-3p mmu-miR-335-3p mmu-miR-541-5p mmu-miR-292a-5p mmu-miR-758-3p mmu-miR-3470b mmu-miR-297c-5p mmu-miR-1946b mmu-miR-362-5p mmu-miR-15a-5p mmu-miR-34c-5p mmu-miR-3098-3p
mmu-miR-297b-5p mmu-miR-363-5p mmu-miR-3072-3p mmu-miR-362-3p mmu-miR-877-5p mmu-miR-291a-5p mmu-miR-466e-5p mmu-miR-1192 mmu-miR-693-3p mmu-miR-511-3p mmu-miR-5127 mmu-miR-3087-3p mmu-miR-7b-5p mmu-miR-136-5p mmu-miR-451a mmu-miR-3473a mmu-miR-1946a

microRNA set: GDP binding (GO:0019003)
